# glycoprotein-fucosylgalactoside alpha-N-acetylgalactosaminyltransferase activity

Organism: Canis lupus familiaris
Source: Gene Ontology annotations
Aspect: molecular function
Evidence codes: IBA biological aspect of ancestor; IEA electronic annotation

Catalysis of the reaction: UDP-N-acetyl-D-galactosamine + glycoprotein-alpha-L-fucosyl-(1,2)-D-galactose = UDP + glycoprotein-N-acetyl-alpha-D-galactosaminyl-(1,3)-(alpha-L-fucosyl-(1,2))-D-galactose.

Genes annotated directly (1):
- LOC100685413 (histo-blood group ABO system transferase-like): enables, IBA; IEA

Identifier: GO:0004380
Parent terms: is a acetylgalactosaminyltransferase activity; is a catalytic activity, acting on a glycoprotein
